glucan 1,6-alpha-glucosidase activity
Rattus norvegicus, Gene Ontology annotations

Catalysis of the hydrolysis of (1->6)-alpha-D-glucosidic linkages in (1->6)-alpha-D-glucans and derived oligosaccharides.

Identifier: GO:0043896
Synonyms: glucan-1,6-alpha-glucosidase activity
Parent terms: is a alpha-glucosidase activity
Aspect: molecular function
Evidence codes: ISO sequence orthology

Genes annotated directly (1):
- Gaa (alpha glucosidase): enables, ISO
